# UDP-galactose:glucosylceramide beta-1,4-galactosyltransferase activity

Organism: Homo sapiens
Source: Gene Ontology annotations
Aspect: molecular function
Evidence codes: EXP inferred from experiment; IBA biological aspect of ancestor; IEA electronic annotation; IMP mutant phenotype; ISS sequence or structural similarity; TAS traceable author statement

Catalysis of the reaction: a beta-D-glucosyl-(1<->1')-N-acylsphing-4-enine + UDP-alpha-D-galactose = a beta-D-Gal-(1->4)-beta-D-Glc-(1<->1)-Cer(d18:1(4E)) + H+ + UDP.

Genes annotated directly (3):
- UGT8 (UDP glycosyltransferase 8): enables, TAS PMID:8661025; IEA
- B4GALT6 (beta-1,4-galactosyltransferase 6): enables, EXP PMID:1551920; IMP PMID:24498430; EXP PMID:3099851; IEA; 2 more
- B4GALT5 (beta-1,4-galactosyltransferase 5): enables, IMP PMID:24498430; IEA; IBA

Identifier: GO:0008489
Synonyms: LacCer synthase activity; lactosylceramide synthase activity; UDP-galactose glucosylceramide beta-1,4-galactosyltransferase activity
Parent terms: is a UDP-galactosyltransferase activity
